Gene set: GENE EXPRESSION IN RENAL CLAER CELL CANCER VS NORMAL
Species: Homo sapiens
Database: Enrichr library Enrichr Users Contributed Lists 2020
Set type: gene lists contributed by users
Resource: https://maayanlab.cloud/Enrichr

Genes (643):
ABCA1, ABCA12, ABCC1, ABCC3, ABCG1, ABLIM3, ACTG2, ADAMDEC1, ADAMTS4, ADCY3, ADCY7, ADGRE2, ADGRE5, ADGRL4, ADM, AFAP1L1, AHNAK2, AHR, ALDOC, ALOX5, ALOX5AP, ANGPT2, ANGPTL2, ANGPTL4, ANLN,
ANO2, ANO4, ANXA4, AOAH, APAF1, APBB1IP, APLN, APOB, APOBEC3B, APOBEC3D, APOBEC3F, APOBEC3G, APOBEC3H, APOC1, APOLD1, AQP9, AREG, ARFGEF3, ARHGAP11A, ARHGAP26, ARL4A, ARL4C, ARRB2, ASAP1, ATAD2,
ATM, ATP11A, AXL, B2M, B3GNT5, BARX2, BAZ1A, BCAT1, BCL6, BHLHE41, BICD1, BIRC3, BMP1, BRCA2, C1QA, C1QB, C1QC, C2, C3, C3AR1, C5AR1, CA9, CALCRL, CALU, CASP1,
CAV1, CAV2, CCDC88A, CCL18, CCL20, CCL28, CCL3, CCL3L1, CCL3L3, CCL4, CCL4L1, CCL4L2, CCL5, CCND1, CCND2, CD163, CD180, CD2, CD200, CD200R1, CD200R1L, CD276, CD300A, CD36, CD37,
CD3D, CD48, CD52, CD53, CD68, CD69, CD70, CD80, CD84, CD86, CD8A, CD93, CD96, CD99, CDCA2, CDCA7L, CDH13, CDH4, CDK18, CDKN1A, CDON, CELF2, CENPK, CEP170, CES4A,
CHML, CHST11, CHST15, CIB4, CLEC14A, CLEC2D, CLEC5A, CLEC7A, CMC4, COL1A1, COL4A1, COL5A2, COLGALT1, COXFA4L2, CP, CPE, CPEB2, CSF1R, CSF2RA, CSF3R, CSPG4, CST7, CTSS, CXCL1, CXCL10,
CXCL2, CXCL3, CXCL9, CXCR4, CYBB, CYP2J2, CYTH4, DCLK1, DDB2, DDIT4, DENND3, DGKD, DIAPH2, DIRAS2, DLL4, DNAH11, DOC2A, DOCK10, DOCK2, DOCK4, DOCK8, DTL, DTX3L, DUSP1, DYSF,
EBF2, EDA2R, EDIL3, EDN1, EFNB2, EGFR, EGLN3, EHD2, ELF4, ELMO1, EMB, EMILIN2, ENO2, ENPP3, ENTPD1, EPHA3, ERO1A, ESM1, ETS1, EVA1C, EVI2A, EVI2B, EZH2, FABP5, FABP5P3,
FABP6, FABP7, FAM13A, FANCI, FCER1G, FCGR2A, FCGR2B, FCGR2C, FCGR3A, FCGR3B, FEM1C, FER1L4, FERMT3, FGF11, FGG, FKBP10, FLT1, FMN1, FMNL1, FN1, FPR1, FPR2, FPR3, FRRS1, FSTL1,
FXYD5, FYN, GABRE, GAL3ST1, GAS2L3, GBP1, GBP2, GBP3, GBP5, GIMAP4, GIT2, GJA1, GJC1, GLIPR1, GM2A, GMFG, GNB4, GPNMB, GPR174, GPR183, GPR21, GPR4, GPR65, GPSM3, GRIA4,
GRIK3, GSAP, GZMK, HAPLN1, HAVCR1, HCK, HCLS1, HECW2, HEY1, HILPDA, HK2, HLA-DMB, HLA-DQA1, HLA-DQA2, HLA-DQB1, HLA-DQB2, HLA-DRA, HLA-DRB1, HLA-DRB3, HLA-DRB4, HLA-DRB5, HMCN1, HMOX1, HRH2, HSF4,
HSPB8, HSPG2, HTR1F, ICAM1, IDO1, IFI44, IFI44L, IFNAR2, IFNGR1, IGFBP3, IGSF6, IKBIP, IL10RA, IL10RB, IL1RAP, IL20RB, IL2RB, IL4R, IL6, INHBB, INPP5D, INSIG2, IRAK3, IRX3, ITGA4,
ITGA5, ITGAL, ITGAM, ITGAX, ITGB2, ITPR3, JAG2, JAZF1, KCNE3, KCNE4, KCNJ2, KCNK3, KCNMA1, KDM3A, KIF2A, KLHL6, KLRC4-KLRK1, KLRK1, KNTC1, LAIR1, LAIR2, LAMA3, LAMA4, LAMC1, LAPTM5,
LCP1, LCP2, LDHA, LGALS1, LGALS9, LGALS9B, LGALS9C, LGI4, LHFPL2, LILRA1, LILRA2, LILRA3, LILRA4, LILRA6, LILRB1, LILRB2, LILRB5, LIPA, LNPK, LOX, LOXL2, LPCAT1, LRP1, LRRFIP1, LRRK1,
LRRK2, LY86, LY96, LYN, LYZ, MALL, MAP3K7CL, MAP4K4, MARCKS, MCAM, MCTP1, MCTP2, MCUB, MDM2, MET, MIR4435-2HG, MKI67, MLKL, MMP14, MMP9, MMRN1, MNDA, MS4A14, MS4A4A, MS4A4E,
MS4A6A, MS4A6E, MSC, MSR1, MTCL1, MTHFD1L, MTHFD2, MUC3A, MUC3B, MYBL1, MYO1F, MYO3A, MYOF, NAMPT, NCF2, NCK1, NCKAP1L, NEFL, NEK6, NETO2, NKG7, NLGN1, NLRC5, NMI, NNMT,
NOL3, NOTCH4, NPTX2, NR5A2, NRG3, NRP2, NT5DC3, NUPR1, NUSAP1, OAS3, OLFML2B, OR51E1, OSMR, P2RX7, P4HA1, PAG1, PARP14, PARP8, PARVG, PCDH17, PCDHB10, PCDHB14, PCDHB9, PCID2, PCSK6,
PDCD1LG2, PDGFD, PDK1, PDLIM1, PECAM1, PELI1, PFKFB3, PFKFB4, PFKP, PGBD5, PGF, PGGHG, PGM2L1, PHKA2, PIEZO2, PIK3CG, PIK3R5, PKM, PLA2G7, PLAUR, PLCB1, PLEK, PLIN2, PLK2, PLOD2,
PLP2, PLPPR5, PLVAP, PLXDC1, PLXNA3, PLXNC1, PLXND1, PMEPA1, PMP22, PNCK, PNMA2, POFUT4, PPFIA4, PPP1R3B, PPP1R3C, PRDM1, PRELID2, PREX1, PREX2, PRF1, PRKCH, PSMB8, PSMB9, PSTPIP2, PTCHD4,
PTGFRN, PTGS1, PTHLH, PTP4A3, PTPN22, PTPRC, PTPRE, PUS7, PXDN, PYGL, PYHIN1, QRFPR, RAP2B, RASA3, RASGRP3, RASSF2, RBP7, RCN1, RGCC, RGS1, RGS5, RHBDF2, RHOJ, RIMKLA, RLF,
RNASET2, RND3, RNF145, RNF149, RNF217, RUNX1, S100A10, S100A8, SAA1, SAA2, SACS, SAMHD1, SCARB1, SCD, SCGN, SCIMP, SEC24D, SEC61G, SEL1L3, SEMA5B, SEMA6A, SERPINB9, SERPINE1, SEZ6L2, SFMBT2,
SH3PXD2B, SIPA1L2, SIRPA, SIRPB1, SIRPG, SLA, SLAMF6, SLAMF8, SLC11A1, SLC15A3, SLC15A4, SLC16A1, SLC16A3, SLC16A6, SLC17A4, SLC1A3, SLC1A4, SLC29A4, SLC2A1, SLC2A14, SLC2A3, SLC37A2, SLC38A1, SLC39A14, SLC41A2,
SLC43A3, SLC4A7, SLC5A4, SLC6A1, SLC6A3, SLC9A9, SLFN11, SLFN12, SLFN12L, SLFN13, SMYD2, SNRPA1, SOCS3, SOD2, SP140, SP140L, SPAG4, SPARCL1, SPATA18, SPIRE1, SPRED1, SPRY1, ST8SIA4, STAB1, STAMBPL1,
STC1, STC2, STEAP4, STK39, TAP1, TAPBP, TAS2R4, TBXAS1, TCERG1, TCF4, TCIRG1, TENM1, TEX15, TGFA, TGFB1, TGFBI, TGM2, THEMIS2, TIMD4, TIMP1, TLL1, TLR2, TLR3, TLR6, TLR7,
TM6SF1, TMEM144, TMEM45A, TMEM91, TMIGD3, TNFAIP3, TNFAIP6, TNFRSF10A, TNFRSF10B, TNFRSF10C, TNFRSF10D, TNFRSF9, TOP2A, TPX2, TREM1, TREM2, TRPA1, TYMP, TYMS, TYROBP, UBD, UNC5B, VASH1, VCAM1, VCAN,
VEGFA, VIM, VLDLR, VSIG1, VSIG4, VWF, WEE1, WIPF1, YEATS2, YWHAH, ZC3HAV1L, ZEB2, ZFAS1, ZNF189, ZNF248, ZNF292, ZNF395, ZNF532
